abnormality of exocrine pancreas physiology
Homo sapiens, Harmonizome dataset HPO Gene-Disease Associations

A functional anomaly of the acinar gland portion of the pancreas that secretes digestive enzymes. (Human Phenotype Ontology, HP_0012092)

Link: http://compbio.charite.de/hpoweb/showterm?id=HP:0012092
Set type: phenotype
Association: gene-phenotype associations by mapping disease genes to disease phenotypes
Measurement: association by data aggregation

Genes (20):
ARX, CDKN1A, CDKN1B, CDKN2B, CDKN2C, CEL, CFTR, CTNS, EIF2AK3, HAMP, HJV, HNF1B, JAG1, MEN1, OFD1, PDX1, PRSS1, SBDS, SPINK1, UBR1
